# PMC2180215 F1

Organism: Homo sapiens
Source: Enrichr library PFOCR Pathways 2023
Set type: genes read from a pathway figure of a published paper
Resource: https://pfocr.wikipathways.org/

Genes (9):
LCK, ZAP70, MSN, GRB2, MYD88, SYK, PTEN, SRC, CDC42

Study: PMC2180215
